PMC4929790 F2a
Homo sapiens, Enrichr library PFOCR Pathways 2023

Study: PMC4929790
Set type: genes read from a pathway figure of a published paper
Resource: https://pfocr.wikipathways.org/

Genes (35):
- ANGPT2 (angiopoietin 2)
- ANXA1 (annexin A1)
- ARC (activity regulated cytoskeleton associated protein)
- ARHGDIB (Rho GDP dissociation inhibitor beta)
- CCN2 (cellular communication network factor 2)
- CEBPD (CCAAT enhancer binding protein delta)
- CSF2RB (colony stimulating factor 2 receptor subunit beta)
- CSF2RBP1 (CSF2RB pseudogene 1)
- CTSS (cathepsin S)
- CXCR2 (C-X-C motif chemokine receptor 2)
- CYTIP (cytohesin 1 interacting protein)
- F3 (coagulation factor III, tissue factor)
- FABP4 (fatty acid binding protein 4)
- FOS (Fos proto-oncogene, AP-1 transcription factor subunit)
- GBP2 (guanylate binding protein 2)
- HIVEP1 (HIVEP zinc finger 1)
- IRF1 (interferon regulatory factor 1)
- IRF7 (interferon regulatory factor 7)
- ITGB2 (integrin subunit beta 2)
- LCN2 (lipocalin 2)
- LOX (lysyl oxidase)
- MPO (myeloperoxidase)
- NCOR2 (nuclear receptor corepressor 2)
- NFKBIA (NFKB inhibitor alpha)
- NOS1 (nitric oxide synthase 1)
- NR4A1 (nuclear receptor subfamily 4 group A member 1)
- PRSS2 (serine protease 2)
- RPSA (ribosomal protein SA)
- S100A9 (S100 calcium binding protein A9)
- SERPINE1 (serpin family E member 1)
- THBS1 (thrombospondin 1)
- TNF (tumor necrosis factor)
- TREM2 (triggering receptor expressed on myeloid cells 2)
- TXNIP (thioredoxin interacting protein)
- VCAM1 (vascular cell adhesion molecule 1)
